# positive regulation of DNA endoreduplication

Organism: Caenorhabditis elegans
Source: Gene Ontology annotations
Aspect: biological process
Evidence codes: IMP mutant phenotype

Any process that activates or increases the frequency, rate or extent of DNA endoreduplication.

Genes annotated directly (3):
- cdk-4 (Cyclin-dependent kinase 4 homolog): involved in, IMP (occurs in intestinal cell; happens during nematode larval development) PMID:11684669
- cyd-1 (G1/S-specific cyclin-D): involved in, IMP (occurs in intestinal cell; happens during nematode larval development) PMID:11684669
- dbl-1 (Protein dbl-1): involved in, IMP PMID:12019225

Identifier: GO:0032877
Synonyms: positive regulation of DNA endoreplication; positive regulation of DNA re-duplication; up regulation of DNA endoreduplication; up-regulation of DNA endoreduplication; upregulation of DNA endoreduplication
Parent terms: is a regulation of DNA endoreduplication; is a positive regulation of cell cycle process; is a positive regulation of DNA-templated DNA replication
Regulates: positively regulates DNA endoreduplication
